regulation of metal ion transport
Danio rerio, Gene Ontology annotations

Any process that modulates the frequency, rate, or extent of metal ion transport. Metal ion transport is the directed movement of metal ions, any metal ion with an electric charge, into, out of or within a cell, or between cells, by means of some agent such as a transporter or pore.

Identifier: GO:0010959
Parent terms: is a regulation of monoatomic ion transport
Regulates: regulates metal ion transport
Child terms with annotated genes: regulation of sodium ion transport (11); regulation of potassium ion transport (11); regulation of calcium ion transport (19)
Aspect: biological process
Evidence codes: IEA electronic annotation

Genes annotated directly (1):
- nos1 (nitric oxide synthase 1 (neuronal)): involved in, IEA

Further genes annotated to more specific terms (39):
akap6, aplnra, aplnrb, bcl2l10, cacng1b, cacng6b, casq1a, casq1b, desma, dpp6a, dpp6b, efhb, fxyd11, fxyd2, fxyd3, fxyd7, gramd2aa, kcnab2b, kcng3, kcnip1b, kcnip2, kcnip3a, kcnip4b, nedd4l, nkain1,
nkain2, orai1b, plcb3, pln1, saraf, scn4aa, scn4ab, selenon, si:ch211-266g18.10, si:dkey-43k4.5, stac3, tmem38a, wnk3, wnk4a
